cfa-miR-18a
Canis lupus familiaris, miRDB v6.0

Method: targets predicted by MirTarget, scored from 50 to 100; a score above 80 is most likely real

Predicted targets, score 80 to 90 (27):
- PNISR (PNN interacting serine and arginine rich protein)
- CCN2 (cellular communication network factor 2)
- ZNF367 (zinc finger protein 367)
- INSYN2A (inhibitory synaptic factor 2A)
- GLRB (glycine receptor beta)
- HSF5 (heat shock transcription factor 5)
- LYPD8 (LY6/PLAUR domain containing 8)
- ADD3 (adducin 3)
- HMBOX1 (homeobox containing 1)
- CPA3 (carboxypeptidase A3)
- SH3BP4 (SH3 domain binding protein 4)
- TMEM170B (transmembrane protein 170B)
- KPNA6 (karyopherin subunit alpha 6)
- GOLGA3 (golgin A3)
- GPR37 (G protein-coupled receptor 37)
- ITGA6 (integrin subunit alpha 6)
- SNAP23 (synaptosome associated protein 23)
- HSD17B13 (hydroxysteroid 17-beta dehydrogenase 13)
- MAP3K1 (mitogen-activated protein kinase kinase kinase 1)
- FBXL3 (F-box and leucine rich repeat protein 3)
- ASXL2 (ASXL transcriptional regulator 2)
- TMEM230 (transmembrane protein 230)
- NFAT5 (nuclear factor of activated T cells 5)
- IKZF3 (IKAROS family zinc finger 3)
- EPB41L1 (erythrocyte membrane protein band 4.1 like 1)
- FRS2 (fibroblast growth factor receptor substrate 2)
- SORBS2 (sorbin and SH3 domain containing 2)

Predicted targets, score 90 to 100 (13):
ESF1, LOC610321, PDE4D, HIF1A, ESR1, CREBL2, BBX, SOCS5, PATJ, TRAPPC8, MNDA, MAP7D1, IRF2

Transcript models since retired from RefSeq, score 80 or more (96):
XM_003433204, XM_003433639, XM_005615522, XM_005617401, XM_005617402, XM_005620231, XM_005620767, XM_005620768, XM_005621031, XM_005621032, XM_005624548, XM_005625611, XM_005628947, XM_005628948, XM_005629998, XM_005632275, XM_005632813, XM_005634031, XM_005634032, XM_005634818, XM_005635660, XM_005637263, XM_005638069, XM_005638070, XM_005638071,
XM_005638474, XM_014106299, XM_014106300, XM_014106491, XM_014106766, XM_014106773, XM_014106774, XM_014106775, XM_014106784, XM_014107019, XM_014107020, XM_014107021, XM_014107022, XM_014107023, XM_014107024, XM_014107025, XM_014107027, XM_014107028, XM_014107029, XM_014107030, XM_014107031, XM_014107032, XM_014107033, XM_014107197, XM_014108895,
XM_014108897, XM_014108961, XM_014109378, XM_014109895, XM_014110231, XM_014114137, XM_014114203, XM_014114204, XM_014114205, XM_014114206, XM_014114207, XM_014115485, XM_014115486, XM_014116599, XM_014117223, XM_014118170, XM_014118210, XM_014120105, XM_014120106, XM_014120107, XM_014120108, XM_014120109, XM_014120110, XM_014120111, XM_014120112,
XM_014120113, XM_014120114, XM_014120115, XM_014120116, XM_014120117, XM_014120120, XM_014120121, XM_014120122, XM_014120123, XM_014120124, XM_014120125, XM_014120126, XM_014120131, XM_014120569, XM_014121700, XM_531674, XM_532701, XM_535503, XM_539997, XM_847800, XM_848443
